Organism: Macaca mulatta
Source: Gene Ontology annotations
Aspect: biological process
Evidence codes: IEA electronic annotation

Genes annotated directly (1):
- DDX11 (DEAD/H-box helicase 11): involved in, IEA

Further genes annotated to more specific terms (6):
- SIRT2 (sirtuin 2)
- SUV39H1 (SUV39H1 histone lysine methyltransferase)
- BEND3 (BEN domain containing 3)
- SIRT1 (sirtuin 1)
- RRP8 (ribosomal RNA processing 8)
- SMARCA5 (SWI/SNF related, matrix associated, actin dependent regulator of chromatin, subfamily a, member 5)

GO term: nucleolar chromatin organization
Any process that results in the specification, formation or maintenance of the physical structure of nucleolar chromatin.
Identifier: GO:1990700
Synonyms: establishment or maintenance of nucleolar chromatin architecture; nucleolar chromatin organisation
Parent terms: is a chromatin organization; part of nucleolus organization
Child terms with annotated genes: rDNA heterochromatin formation (6)
